Schwann cell, Brain
Mus musculus, CellMarker 2.0

Cell Ontology: CL:0002573
Papers: Neuroglia infection by rabies virus after anterograde virus spread in peripheral neurons. Acta neuropathologica communications 2020 (PMID 33228789)
Tissue: Brain
Condition: normal

Marker genes (1):
- Prg2 (proteoglycan 2, bone marrow): reported as MBP; experiment (PMID 33228789)
